# Srsf2 (serine and arginine-rich splicing factor 2)

Organism: Mus musculus
Source: ChIP-Atlas target genes
Method: ChIP-seq peaks within 5 kb of the transcription start site, averaged over public experiments; at most 1,000 genes are listed

Genes ranked by mean peak score (100):
- Tcstv3 (2 cell stage variable group member 3)
- Brox (BRO1 domain and CAAX motif containing)
- Aida (axin interactor, dorsalization associated)
- Cldn34d (claudin 34D)
- Tmem125 (transmembrane protein 125)
- Asmt (acetylserotonin O-methyltransferase)
- Sorbs1 (sorbin and SH3 domain containing 1)
- Il31ra (interleukin 31 receptor A)
- Nkap (NFKB activating protein)
- Zbtb46 (zinc finger and BTB domain containing 46)
- Kpna1 (karyopherin subunit alpha 1)
- Duxf4 (double homeobox family member 4)
- Ctxn2 (cortexin 2)
- Or6c213 (olfactory receptor family 6 subfamily C member 213)
- Abhd6 (abhydrolase domain containing 6)
- Sspn (sarcospan)
- Dchs2 (dachsous cadherin related 2)
- Wwox (WW domain-containing oxidoreductase)
- Crebzf (CREB/ATF bZIP transcription factor)
- Speer4e1 (spermatogenesis associated glutamate (E)-rich protein 4E1)
- Taar7a (trace amine-associated receptor 7A)
- Taar6 (trace amine-associated receptor 6)
- Fbxl18 (F-box and leucine-rich repeat protein 18)
- Lypd11 (Ly6/PLAUR domain containing 11)
- Ulbp3 (UL16 binding protein 3)
- Scart1 (scavenger receptor family member expressed on T cells 1)
- Sfi1 (Sfi1 homolog, spindle assembly associated (yeast))
- Cbr3 (carbonyl reductase 3)
- Vmn2r4 (vomeronasal 2, receptor 4)
- Csf2ra (colony stimulating factor 2 receptor, alpha, low-affinity (granulocyte-macrophage))
- Znhit1 (zinc finger, HIT domain containing 1)
- Plod3 (procollagen-lysine, 2-oxoglutarate 5-dioxygenase 3)
- Dux (double homeobox)
- Esr1 (estrogen receptor 1 (alpha))
- Oasl1 (2'-5' oligoadenylate synthetase-like 1)
- Cngb3 (cyclic nucleotide gated channel beta 3)
- Lck (lck proto-oncogene, Src family tyrosine kinase)
- Adamts3 (ADAM metallopeptidase with thrombospondin type 1 motif 3)
- Zfp143 (zinc finger protein 143)
- Zfp263 (zinc finger protein 263)
- Tex53 (testis expressed 53)
- Nemf (nuclear export mediator factor)
- Aadacl2fm1 (AADACL2 family member 1)
- Ifna13 (interferon alpha 13)
- Srsf2 (serine and arginine-rich splicing factor 2)
- Mfsd11 (major facilitator superfamily domain containing 11)
- Gm10710 (predicted gene 10710)
- Gm3411 (predicted gene 3411)
- Spata31e2 (spermatogenesis associated 31 subfamily E member 2)
- Copz1 (coatomer protein complex, subunit zeta 1)
- Vmn2r123 (vomeronasal 2, receptor 123)
- Tmem123 (transmembrane protein 123)
- Cep126 (centrosomal protein 126)
- Plekhg1 (pleckstrin homology and RhoGEF domain containing G1)
- Cct2 (chaperonin containing TCP1 subunit 2)
- Tmem267 (transmembrane protein 267)
- Rps29 (ribosomal protein S29)
- Ocrl (OCRL, inositol polyphosphate-5-phosphatase)
- Zfp978 (zinc finger protein 978)
- Vmn1r2 (vomeronasal 1 receptor 2)
- Bbs2 (Bardet-Biedl syndrome 2)
- Tent5c (terminal nucleotidyltransferase 5C)
- Elobl (elongin B-like)
- Coil (coilin)
- Zrsr2-ps1 (zinc finger (CCCH type), RNA binding motif and serine/arginine rich 2, pseudogene 1)
- Commd1 (COMM domain containing 1)
- Dync2h1 (dynein cytoplasmic 2 heavy chain 1)
- Dcun1d5 (defective in cullin neddylation 1 domain containing 5)
- Or13d1 (olfactory receptor family 13 subfamily D member 1)
- Trim50 (tripartite motif-containing 50)
- H3c11 (H3 clustered histone 11)
- H2bc22 (H2B clustered histone 22)
- H2ac22 (H2A clustered histone 22)
- H1f5 (H1.5 linker histone, cluster member)
- Erdr1x (erythroid differentiation regulator 1 x)
- H4c6 (H4 clustered histone 6)
- H4c2 (H4 clustered histone 2)
- H3c2 (H3 clustered histone 2)
- H2ac4 (H2A clustered histone 4)
- H1f3 (H1.3 linker histone, cluster member)
- Ahi1 (Abelson helper integration site 1)
- Speer4e2 (spermatogenesis associated glutamate (E)-rich protein 4E2)
- Yap1 (yes-associated protein 1)
- Gm51573 (predicted gene, 51573)
- Birc2 (baculoviral IAP repeat-containing 2)
- Sprr2a2 (small proline-rich protein 2A2)
- Sprr2a1 (small proline-rich protein 2A1)
- Mib1 (MIB E3 ubiquitin protein ligase 1)
- Ubc (ubiquitin C)
- Efr3a (EFR3 homolog A)
- Rbm39 (RNA binding motif protein 39)
- Golga1 (golgin A1)
- Twf1 (twinfilin actin binding protein 1)
- Rsbn1l (round spermatid basic protein 1-like)
- Ptx3 (pentraxin related gene)
- Dennd4c (DENN domain containing 4C)
- H2bc6 (H2B clustered histone 6)
- H1f4 (H1.4 linker histone, cluster member)
- Itln1 (intelectin 1 (galactofuranose binding))
- Ezh2 (enhancer of zeste 2 polycomb repressive complex 2 subunit)
